Organism: Homo sapiens
Source: miEAA, miRTarBase mature

microRNAs (31):
hsa-miR-432-5p hsa-miR-522-5p hsa-miR-378a-5p hsa-miR-519a-5p hsa-miR-1200 hsa-miR-519c-5p hsa-miR-518e-5p hsa-miR-4306 hsa-miR-4531 hsa-miR-518d-5p hsa-miR-1270 hsa-miR-539-5p hsa-miR-620 hsa-miR-3667-3p hsa-miR-518f-5p hsa-miR-676-5p hsa-miR-188-5p hsa-miR-185-5p hsa-miR-7-5p hsa-miR-4777-5p hsa-miR-523-5p hsa-miR-6866-3p hsa-miR-5007-5p hsa-miR-5193 hsa-miR-5088-3p
hsa-miR-519b-5p hsa-miR-520c-5p hsa-miR-526a-5p hsa-miR-520g-5p hsa-miR-5192 hsa-miR-4644

microRNA set: C10orf105
